L-asparagine degradation I
Homo sapiens, Biocyc, Enrichment Map gene sets

Identifier: ASPARAGINE-DEG1-PWY

Genes (2):
ASPG, ASRGL1
